Organism: Homo sapiens
Source: Enrichr library Rummagene signatures
Set type: gene sets mined from supplementary tables of open-access papers
Resource: https://rummagene.com/

Labelled up (1232):
ABCB5, ABCC1, ABCC3, ABCC9, ABHD17C, ABHD6, ABL1, ABL2, ABLIM3, ABTB3, ACE, ACER3, ACOX2, ACSL1, ACTA2, ACTN1, ACVRL1, ADAM12, ADAM19, ADAM9, ADAMTS1, ADAMTS12, ADAMTS16, ADAMTS2, ADAMTS4,
ADAMTS9, ADAP2, ADCY7, ADD3, ADGRA2, ADGRF5, ADGRG1, ADGRL1, ADGRL4, AFF2, AGTR1, AHR, AIF1, AK5, AKR1C1, AKR1C2, AKR1C3, AKR1C4, ALDH1L2, ALDH3B1, ALG13, ALOX5AP, ALPL, ANGPT1, ANGPT2,
ANGPTL1, ANGPTL4, ANKRD27, ANKRD28, ANKRD44, ANLN, ANO1, ANO6, ANPEP, ANTXR1, ANTXR2, ANXA2, ANXA2P2, AOC2, AP2A2, APBB1IP, APBB2, APLNR, APMAP, APOBEC3B, APOBEC3D, APOBEC3F, APOBEC3G, APOBEC3H, APOC1,
ARF6, ARHGAP1, ARHGAP11A, ARHGAP18, ARHGAP21, ARHGAP22, ARHGAP24, ARHGAP28, ARHGAP31, ARHGDIB, ARHGEF10, ARHGEF10L, ARHGEF25, ARHGEF6, ARID3A, ARL15, ARL4A, ARL4C, ARPC5, ARRB2, ARRDC3, ASAH1, ASAP1, ASPM, ATF3,
ATG4A, ATG9A, ATP1B3, ATP23, ATP5F1E, ATP5F1EP2, ATP6AP2, ATP6V0A2, ATP6V0B, ATP6V0D1, ATP6V1A, ATP6V1B2, ATP8B1, AUP1, AURKA, B3GNT2, B4GALT5, BACE1, BAX, BCL2L11, BDKRB1, BICC1, BID, BIRC3, BLMH,
BMAL2, BMP1, BMP2K, BMP8A, BMP8B, BMPR1B, BNC2, BZW2, C1QA, C1QB, C1QC, C1QTNF1, C1QTNF6, C1R, C2, C2CD5, C3AR1, C5AR1, CA12, CACNA1C, CADM1, CALCRL, CALD1, CALML4, CAMK2D,
CAMK2N1, CAP1, CAP2, CAPG, CAPN2, CAPZB, CASP1, CAT, CBL, CCDC167, CCDC169, CCDC80, CCKAR, CCL2, CCL5, CCM2, CCN4, CCN5, CCNA2, CCND1, CCNE1, CCNJ, CCR1, CCT5, CD109,
CD163, CD180, CD200, CD248, CD28, CD300C, CD34, CD36, CD37, CD44, CD53, CD68, CD74, CD84, CD86, CD93, CDC14B, CDC14C, CDC25B, CDC42, CDCA2, CDCP1, CDH11, CDH13, CDH2,
CDH4, CDH5, CDH6, CDK1, CDK5, CDK6, CDKN1A, CDKN3, CELF2, CENPF, CENPN, CENPO, CENPW, CERS6, CFI, CFL1, CGAS, CH25H, CHD7, CHN1, CHST11, CHSY1, CIAO2A, CISD2, CKAP2,
CKS2, CLDN1, CLDND1, CLEC12A, CLEC3B, CLEC4A, CLIC1, CLMN, CLN8, CMC2, CMKLR1, CMTM3, CMTM6, COA6, COL12A1, COL13A1, COL14A1, COL15A1, COL1A1, COL1A2, COL24A1, COL2A1, COL4A1, COL4A2, COL5A1,
COL6A1, COL6A2, COL6A3, COL9A1, COPB2, COPZ2, COQ2, CORO1C, COTL1, CPA3, CPNE2, CPQ, CPXM1, CRABP1, CRABP2, CREB3L1, CRIP1, CRISPLD2, CSF1, CSF1R, CSF2RA, CSRNP3, CSRP2, CST3, CSTB,
CTNNB1, CTSA, CTSB, CTSK, CTSS, CTSZ, CX3CL1, CXCL12, CXCL16, CXCR4, CYB5A, CYBB, CYP17A1, CYP1B1, CYP7B1, CYRIA, CYTH3, CYYR1, DAPK1, DAZ1, DAZ2, DAZ3, DAZ4, DAZL, DBI,
DBN1, DCLK1, DCLK2, DCUN1D3, DDAH2, DDIT4, DEPDC1, DESI2, DEXI, DGKA, DIAPH3, DIPK1A, DIPK2A, DIPK2B, DLC1, DLG4, DMD, DNAAF9, DNAJA1, DNAJB1, DNAJC15, DNM1, DOCK10, DOCK11, DOCK2,
DOCK4, DOCK6, DOK2, DOK5, DPAGT1, DPH3, DPH3P1, DPP4, DPT, DR1, DRAM2, DTL, DTNA, DUSP1, DUSP10, DUSP3, DUSP4, DUSP5, DUSP6, DYNLL1, DYNLT1, DYRK3, EBF1, EBF2, ECE1,
ECM1, ECSCR, ECT2, EDA2R, EDNRA, EEIG2, EFEMP2, EFHD2, EFNB1, EHD2, EHD3, EI24, EIF4A3, ELF4, ELK3, ELMO1, ELP5, EMB, EMCN, EMID1, EMILIN1, EML4, EMP1, EMP3, ENAH,
ENG, ENO1, ENPP2, ENTPD7, EPDR1, EPHA3, ERAP1, ERLIN1, ESAM, EVI2A, EVI2B, EXT1, EXTL2, EZH2, EZR, F3, FABP3, FABP5, FABP5P3, FADS2, FAM117A, FAM13C, FAM180A, FAM20A, FAM53C,
FAP, FAR2, FAS, FAT1, FAT4, FBLN5, FBN1, FBXO32, FCER1A, FCER1G, FCGR2A, FCGR2B, FCGR2C, FCGR3A, FCGR3B, FERMT2, FEZ1, FGD3, FGF10, FGF11, FGF7, FHL5, FHOD1, FHOD3, FILIP1L,
FKBP11, FKBP9, FLNA, FMNL2, FMNL3, FNBP1L, FNDC1, FOLR2, FOLR3, FOS, FOSB, FOXM1, FPR1, FPR2, FPR3, FRMD3, FRMD4A, FRMD6, FRMPD4, FRRS1, FTH1, FUT8, FYN, FZD1, FZD7,
GAA, GABRB2, GADD45B, GALNT1, GAS2L3, GAS7, GATC, GDE1, GDF11, GEN1, GET3, GGT5, GIMAP4, GJA1, GJA4, GJC1, GLIPR2, GLRX2, GLT8D1, GLUD1, GLUD2, GM2A, GMFG, GMNN, GNA13,
GNAI1, GNAI3, GNAO1, GNAQ, GNG11, GNG2, GNG7, GNPNAT1, GNPTAB, GNS, GPC4, GPCPD1, GPNMB, GPR137B, GPR153, GPR155, GPR160, GPR161, GPR176, GPR183, GPR34, GPR65, GPR68, GPSM2, GPX1,
GRB2, GRN, GTF3A, GUCY1B1, GXYLT2, H2AC7, H2AX, H2AZ2, H2BC13, H2BC5, HACD2, HACD4, HAPLN3, HAVCR2, HEATR3, HECA, HECW2, HEY1, HEY2, HEYL, HIF1A, HIGD1B, HILPDA, HJURP, HLA-DMA,
HLA-DMB, HLA-DQA1, HLA-DQA2, HLA-DRA, HLA-DRB1, HLA-DRB3, HLA-DRB4, HLA-DRB5, HMOX1, HOMER1, HRH2, HS3ST2, HSD17B11, HSD3B7, HSPG2, HSPH1, HUNK, HVCN1, ID3, IDH2, IFI27, IFI27L1, IFI27L2, IFI30, IFI44,
IFNAR2, IFNGR1, IFNGR2, IGDCC4, IGF1, IGFBP3, IGFBP4, IGFBP7, IGSF6, IL10RA, IL17B, IL18, IL1B, IL1R1, IL3RA, IL4R, IL6, IL7R, ILK, INHBB, INSC, INTS7, IQGAP2, IRAK2, IRF2BP2,
ITGA11, ITGA7, ITGAM, ITGAV, ITGB1, ITGB3, ITGB5, ITPA, JAM2, JUN, KCNAB1, KCNJ15, KCNJ2, KCNJ5, KCNK2, KCNN4, KCTD12, KCTD5, KDR, KHDRBS3, KIF18A, KIF20A, KIF26B, KIRREL1, KLF6,
KLF7, KLRD1, KMO, KPNA2, KPNA3, LACTB, LAIR1, LAIR2, LAMA1, LAMA4, LAMB1, LAMC1, LAMP2, LAMTOR2, LAP3, LAPTM5, LASP1, LCP1, LCP2, LCTL, LDB2, LDHA, LEF1, LEPROTL1, LGALS1,
LGALS9, LGALS9B, LGALS9C, LGMN, LHFPL2, LHPP, LILRA1, LILRA2, LILRA3, LILRA4, LILRA6, LILRB1, LILRB2, LILRB5, LIMK1, LIMS2, LMNA, LMNB2, LMO7, LOX, LOXL1, LPAR6, LPCAT2, LRP4, LRRC15,
LRRC17, LRRC2, LRRC32, LRRC4C, LRRC59, LRRN1, LTBP1, LXN, LY86, LY96, LYSMD2, LYST, LYVE1, MAFB, MAMDC2, MAN1A1, MAN2B1, MAP1A, MAP1B, MAP2, MAP3K12, MAP7D1, MAPK1, MARCKS, MARCO,
MCL1, MCTP1, MCU, MCUB, MDGA1, ME2, MED20, MEST, METRNL, METTL9, MFSD6, MGAM, MGST1, MICAL2, MID1, MILR1, MMD, MME, MMP13, MMP14, MMP16, MMP19, MMP2, MMP9, MNDA,
MOB1A, MOB3A, MPEG1, MPZL1, MRC1, MRC2, MRTFB, MS4A14, MS4A4A, MS4A4E, MS4A6A, MS4A6E, MS4A7, MSR1, MTCH2, MVB12B, MYD88, MYH10, MYH11, MYH9, MYL12A, MYL12B, MYL6, MYL9, MYO10,
MYO1B, MYO1E, MYO5B, MYO6, MYOF, NAGA, NAIP, NALF1, NAV1, NAV3, NCAM1, NCAM2, NCAPG, NCEH1, NCF4, NCKAP1L, NCKAP5, NCS1, NDC80, NDRG3, NDRG4, NDUFA12, NDUFB2, NEDD4L, NEK6,
NELL1, NETO2, NEU1, NEXN, NFASC, NFE2L3, NFKB1, NHSL2, NID1, NID2, NIP7, NLRC4, NLRP3, NMB, NNT, NOP10, NOSTRIN, NOX4, NPL, NR4A3, NRAS, NREP, NRM, NRP1, NRP2,
NRXN3, NTAN1, NTRK3, NUSAP1, OAS1, OAS2, OCLN, OLFML2A, OLFML2B, OPN3, OSBPL3, OSTF1, OXSR1, P2RX7, P3H1, PAG1, PAK1, PALLD, PAMR1, PANK1, PANX1, PARP8, PCDH1, PCDH10, PCDH18,
PCDH7, PCDHB16, PCNA, PCOLCE, PCSK5, PDCD1LG2, PDE10A, PDE3A, PDE5A, PDGFC, PDGFRL, PDLIM1, PDP1, PEA15, PEAK1, PECAM1, PFKL, PFN1, PGAP6, PGF, PHF23, PHLDA1, PHLDB2, PHPT1, PHTF1,
PIK3AP1, PIK3C2B, PIK3CG, PITPNC1, PLA2G4A, PLAT, PLAU, PLAUR, PLBD1, PLCB2, PLCL1, PLEC, PLEK, PLEKHA5, PLEKHB2, PLEKHG1, PLEKHM2, PLEKHO2, PLEKHS1, PLK1, PLK2, PLOD1, PLPP1, PLTP, PLVAP,
PLXDC1, PLXNA2, PLXNC1, PNMA1, PNPLA8, PODN, PODXL, POFUT4, POGLUT2, POSTN, PPFIBP1, PPIC, PPID, PPP1CC, PPP1R14B, PPP1R14C, PPP1R15A, PPP1R18, PPP1R9B, PPP4R1, PRCP, PRDM1, PRDM6, PRR11, PRSS23,
PRSS35, PRXL2C, PSMA4, PSMA6, PTAFR, PTCHD4, PTEN, PTGDS, PTGER2, PTGFR, PTGIS, PTH1R, PTN, PTPRB, PTPRC, PTPRG, PTPRK, PTPRZ1, PTTG1, PTTG2, PTTG3P, PTX3, PXDC1, PXK, PYCR1,
PYHIN1, QPCT, QTMAN, RAB10, RAB13, RAB15, RAB23, RAB27B, RAB31, RAB32, RAB35, RAB8B, RABIF, RAC2, RACGAP1, RAI14, RALA, RALGAPA2, RAMP3, RAP2A, RAP2B, RASAL2, RASGEF1B, RASGRP3, RASIP1,
RASSF2, RASSF3, RBPJ, RBPMS, RCC2, RCVRN, RDH11, REEP4, REP15, RFTN1, RFX5, RFX8, RGS11, RGS17, RGS2, RHBDL2, RHOA, RHOG, RNASE1, RNASE6, RNASET2, RNF150, RNPEPL1, ROBO4, ROR1,
RPS27L, RRAD, RRM2B, RTN1, RUFY3, RUNX2, S100A10, S100A11, S100A16, S100A2, S100A3, S100A4, S1PR1, S1PR3, SAMHD1, SAMSN1, SAR1A, SAT1, SBSN, SCARB2, SCN9A, SCO2, SCUBE2, SEC61G, SECTM1,
SELENON, SELENOP, SELPLG, SEMA3C, SEMA5A, SEMA6A, SEMA6D, SEMA7A, SERINC5, SERPINA5, SERPINE1, SERPINF1, SERPINH1, SETBP1, SFRP1, SFRP2, SFRP4, SFT2D1, SFXN3, SGCB, SGCD, SGK1, SGMS1, SGMS2, SH2B3,
SH3KBP1, SH3PXD2A, SH3PXD2B, SHKBP1, SHOX2, SINHCAF, SIRAL1, SIX1, SIX2, SLAMF8, SLC11A1, SLC13A4, SLC16A2, SLC16A6, SLC1A3, SLC24A3, SLC27A3, SLC2A14, SLC2A3, SLC2A5, SLC36A1, SLC37A2, SLC38A5, SLC38A6, SLC41A2,
SLC44A5, SLC4A10, SLC6A9, SLC7A5, SLC7A7, SLC8A1, SLC8A3, SLC9A9, SLCO1C1, SLCO2B1, SLCO3A1, SLFN11, SLFN12, SLFN12L, SLFN13, SLIT2, SLIT3, SLITRK6, SMAD1, SMAP2, SMC4, SMIM13, SMOX, SMPD3, SNCAIP,
SNTB1, SNX10, SNX22, SNX30, SNX6, SNX7, SP7, SPARC, SPARCL1, SPATS2L, SPC25, SPI1, SPINK2, SPNS2, SPOCK1, SPON1, SPRY1, SPTBN1, SPTLC2, SQOR, SRC, SRGAP1, SRGN, SRPRB, SRPX,
ST3GAL2, ST8SIA4, STAB1, STAT2, STEAP1, STEAP1B, STK10, STK17B, STK38, SULF1, SUSD1, SUSD2, SVEP1, SYNDIG1, SYTL2, TAGLN, TAGLN2, TANC2, TASL, TAX1BP3, TBC1D9, TBC1D9B, TBX2, TBX3, TBXAS1,
TCIM, TCIRG1, TCN2, TFDP1, TFDP3, TFEC, TGFBR1, THBS2, THBS3, THG1L, THOC6, THY1, TIGAR, TJP1, TLE4, TLL1, TLR4, TLR5, TLR8, TM4SF19, TM6SF1, TMCC3, TMEM108, TMEM119, TMEM150C,
TMEM167A, TMEM176B, TMEM181, TMEM255B, TMEM50A, TMEM51, TMEM64, TMEM65, TMSB10, TMSB4X, TNC, TNFAIP1, TNFAIP2, TNFAIP3, TNFAIP6, TNFRSF12A, TNFRSF19, TNFRSF1A, TNFRSF9, TNFSF11, TNFSF13B, TNFSF8, TOP2A, TOX, TP53I11,
TPI1, TPM1, TPM3, TPM4, TPMT, TPP1, TPPP3, TPSAB1, TPSB2, TPST1, TPX2, TRAK2, TRAM2, TRAPPC1, TREM2, TRIB2, TRIM47, TSC22D2, TSC22D3, TSHZ2, TSHZ3, TSPAN11, TSPAN14, TSPAN15, TSPAN18,
TSPAN9, TTC39B, TTC9, TTK, TTYH3, TUBA1A, TUBA1C, TUBB, TUBB2A, TULP4, TWF1, TWIST1, TYMS, TYROBP, UBE2C, UBE2N, UBE2NL, UBE2T, UCHL1, UNC5B, UQCRC1, UROS, USP32, USP6, UTS2,
VAC14, VASH1, VCAN, VCL, VDR, VEGFB, VEGFC, VEPH1, VGLL3, VNN1, VSIG4, WAS, WDR41, WDR82, WIF1, WIPF1, WNT5B, XPNPEP1, XRCC2, YPEL4, YWHAH, ZBTB8A, ZDHHC20, ZDHHC3, ZDHHC7,
ZFP36L1, ZNF382, ZNF436, ZNF827, ZNHIT1, ZSWIM6, ZYX

Gene list: PMC6727836-peerj-07-7491-s010.xlsx-OA VS N Coding up-GeneSymbol
Study: PMC6727836
